# Tessadori-van Haaften Neurodevelopmental Syndrome 2

Organism: Homo sapiens
Source: Rat Genome Database disease ontology annotations
Evidence codes: IAGP association of genotype and phenotype

This disease is characterized by poor overall growth, profound global developmental delay with absent speech, and characteristic dysmorphic facial features, including hypertelorism, abnormal nose, and wide mouth.

Genes annotated directly (1):
- H4C11 (H4 clustered histone 11): IAGP from ClinVar; IAGP from OMIM; IAGP from ClinVar PMID:25741868

Identifier: DOID:9006660
Synonyms: TEVANED2
Parent terms: is a Tessadori-van Haaften Neurodevelopmental Syndrome; is a Craniofacial Abnormalities
